Organism: Homo sapiens
Source: TFLink, small- and large-scale evidence

Targets (2324):
AAAS, AAR2, AARS2, ABCA3, ABCA7, ABCB10, ABCB9, ABCC8, ABCD1, ABCD3, ABHD13, ABHD3, ABT1, ACADSB, ACAP3, ACBD3, ACBD4, ACD, ACOT13, ACOT9, ACP2, ACSF3, ACSM3, ACTL8, ACTN1,
ACTR3, ADAM15, ADAMTS7, ADAP2, ADAT2, ADCY7, ADGRA3, ADGRL1, ADGRL2, ADGRV1, ADISSP, ADK, ADNP, ADPGK, ADPRHL1, ADRA1A, ADRM1, ADSS2, AFF1, AFTPH, AGAP2, AGBL5, AGGF1, AGK, AHCY,
AHCYL2, AIDA, AIFM1, AJUBA, AKAP10, AKAP8, AKR1B1, AKR1C3, AKT2, ALDH1A2, ALDH7A1, ALG1, ALG10, ALG10B, ALG14, ALG3, ALG5, ALKBH3, ALOX12B, ALOXE3, ALS2, AMBRA1, AMDHD1, AMN1, ANAPC2,
ANAPC5, ANG, ANKRD13A, ANKRD13C, ANKRD18A, ANKRD24, ANKRD36B, ANKRD40, ANKS3, ANO5, ANO8, ANXA2R, ANXA4, AOC1, AP1G1, AP1S2, AP3B1, AP3B2, AP3M1, AP3S1, AP3S2, AP4E1, APBA3, APEX1, APH1A,
API5, APLP1, APOLD1, APOM, APRT, AQR, ARAP3, ARF1, ARFGAP3, ARFGEF2, ARHGAP1, ARHGAP10, ARHGAP11B, ARHGAP21, ARHGAP22, ARHGAP23, ARHGAP30, ARHGAP32, ARHGEF1, ARHGEF17, ARHGEF2, ARHGEF37, ARID1A, ARID3B, ARID4B,
ARK2N, ARL1, ARL2BP, ARL5A, ARL8B, ARMC3, ARMC8, ARNT, ARPC1A, ARPC4, ARPC4-TTLL3, ARPC5L, ARRDC2, ARSK, ASB8, ASF1A, ASH2L, ASPHD1, ASXL3, ATAD2, ATAD3A, ATF6, ATF7, ATF7-NPFF, ATF7IP,
ATF7IP2, ATG101, ATG12, ATG4C, ATG5, ATP11C, ATP13A4, ATP5F1A, ATP5IF1, ATP5MC2, ATP5MJ, ATP5PF, ATP6AP1L, ATP6V1F, ATP6V1G1, ATP6V1G2, ATP6V1G2-DDX39B, ATP8B3, ATPAF1, ATXN2L, ATXN7L1, AURKAIP1, AURKB, B4GALNT1, B4GALT2,
B4GALT7, B4GAT1, BABAM2, BACH1, BAG3, BAG4, BAG6, BANF1, BANP, BBS1, BCAR3, BCAS3, BCCIP, BCKDHA, BCKDHB, BCL11B, BCL2L1, BCL7A, BCL9, BCO2, BEND3, BFAR, BHLHE40, BICD2, BIN3,
BIRC5, BIVM, BLM, BLOC1S1, BLOC1S6, BLTP3B, BLZF1, BMS1, BNIP1, BOD1, BOLA1, BORCS7, BORCS7-ASMT, BORCS8, BPGM, BPHL, BPNT1, BPTF, BRAP, BRCA1, BRD2, BRD3OS, BRD4, BRD7, BRF2,
BRINP2, BRIX1, BRK1, BROX, BRPF1, BRWD1, BRWD3, BTBD2, BTF3L4, BTK, BUB3, C11orf68, C12orf57, C12orf76, C17orf75, C18orf21, C19orf12, C19orf38, C19orf47, C19orf53, C1orf105, C1orf159, C1orf53, C1orf74, C1QBP,
C1QL4, C1QTNF2, C20orf203, C2CD2L, C2CD5, C2orf42, C3orf38, C3orf49, C5orf22, C6orf89, C8G, CABLES2, CACNA1A, CACNA2D4, CACTIN, CALCOCO1, CALM1, CALM2, CALM3, CAMK2B, CAMTA2, CAND1, CAPRIN2, CAPS2, CAPZA2,
CARMIL2, CARNMT1, CASP7, CAST, CASTOR1, CASTOR3P, CASZ1, CATSPERG, CBLN3, CBX1, CBX4, CCAR2, CCDC106, CCDC107, CCDC12, CCDC124, CCDC159, CCDC169, CCDC180, CCDC187, CCDC28A, CCDC28A-AS1, CCDC3, CCDC34, CCDC38,
CCDC57, CCDC59, CCDC77, CCDC8, CCDC88A, CCDC91, CCN1, CCNC, CCNG2, CCNI, CCSAP, CCT2, CCT5, CCT7, CCT8, CD151, CD164, CD46, CD83, CD8A, CDC123, CDC16, CDC25C, CDC42, CDC42EP1,
CDC42SE1, CDC45, CDC6, CDCA2, CDHR3, CDIP1, CDK1, CDK12, CDK19, CDK2, CDK5RAP1, CDKAL1, CDKN2C, CEBPA, CEBPG, CELF3, CELF5, CELF6, CENPN, CENPP, CENPU, CEP120, CEP15, CEP250, CEP85,
CEP85L, CES2, CES3, CFAP20, CFAP298, CFAP298-TCP10L, CFAP418, CFAP61, CFAP69, CFAP70, CFAP74, CFDP1, CGGBP1, CHCHD2, CHD2, CHD3, CHD9, CHEK2, CHFR, CHIC2, CHMP1B, CHMP6, CHP1, CHST12, CIAO2B,
CIAO3, CIAPIN1, CIDEB, CIRBP, CISD2, CITED1, CITED2, CIZ1, CLK3, CLK4, CLN3, CLN6, CLNS1A, CLSTN1, CLSTN3, CLTC, CLU, CLUH, CMC2, CMSS1, CNDP1, CNIH3, CNOT4, CNOT6, CNPPD1,
CNTN1, CNTNAP2, COG2, COG3, COG8, COIL, COL11A1, COL14A1, COL16A1, COL4A5, COL4A6, COL5A1, COL6A1, COMMD2, COMMD4, COPS2, COPS3, COPS4, COPS7A, COPS7B, COQ3, COQ4, COQ5, COQ8B, CORO2B,
CORO7, COTL1, COX11, COX15, COX16, COX19, COX6A1, CPLANE1, CPSF1, CPSF2, CPSF4, CPVL, CRBN, CRCP, CREB3L4, CREB5, CREBL2, CRHR1, CRISPLD2, CRTC3, CRYM, CRYZ, CSDE1, CSF1, CSK,
CSNK1A1, CSNK1G3, CSPG4, CSRP1, CSTF2, CSTF3, CSTPP1, CTC1, CTDSPL2, CTNNB1, CTNND2, CUL4A, CUL7, CUTC, CWC27, CWF19L1, CXCL8, CYP17A1, CYP27B1, CYP4X1, CYRIB, CYSRT1, DAB1, DAGLA, DAND5,
DAZAP1, DBF4B, DCLRE1A, DCP1A, DCP1B, DCPH1, DCTN1, DCTN4, DCTN5, DCTN6, DDAH2, DDB2, DDX18, DDX19A, DDX23, DDX51, DDX52, DDX55, DDX60L, DEDD, DEPDC1B, DFFA, DGKA, DGKG, DGLUCY,
DHPS, DHRS13, DHX16, DHX29, DHX33, DHX37, DHX40, DHX8, DIAPH1, DIP2C, DIS3L, DIS3L2, DISC1, DIXDC1, DKFZp434P228, DKK1, DLST, DMAC2, DMAP1, DMC1, DMKN, DNAAF10, DNAAF8, DNAH2, DNAJA3,
DNAJB12, DNAJC11, DNAJC14, DNAJC18, DNAJC19, DNAJC2, DNAJC24, DNAJC25, DNAJC25-GNG10, DNAJC27, DNAJC6, DNAJC7, DNLZ, DNM1L, DNM2, DNM3, DNMT1, DNPH1, DNTTIP2, DOCK5, DOP1A, DOT1L, DPAGT1, DPH1, DPM1,
DPP8, DPP9, DPY19L4, DRAP1, DRC9, DRG2, DROSHA, DSTYK, DTD1, DTL, DTNA, DTWD1, DTWD2, DTX3, DTYMK, DUS1L, DUS3L, DUSP6, DXO, DYNC2I1, DYNLT2B, DYRK4, DZANK1, DZIP1, E2F6,
EARS2, EBF2, ECE2, ECHDC2, EDC4, EEF1AKMT4, EEF1AKMT4-ECE2, EEF1D, EEFSEC, EFCAB7, EFHD1, EFNA1, EGLN1, EGLN2, EHMT2, EID2, EIF1AD, EIF2B3, EIF2B5, EIF2D, EIF2S3, EIF3F, EIF3G, EIF4E, EIF4E1B,
EIF5A, ELAC2, ELAVL2, ELK4, ELOVL2, ELOVL6, EMC4, EME2, EMG1, EML2, EMX2, ENAH, ENC1, ENO4, ENOSF1, ENPP3, EOGT, EP300, EP400, EPB41, EPB41L4B, EPC1, EPHA10, EPHA7, EPHX2,
EPS15, ERAL1, ERBB3, ERCC1, ERCC4, ERCC6L2, ERI3, ESS2, ETS2, EXD1, EXD2, EXD3, EXOC1, EXOC2, EXOSC3, EXOSC5, EXOSC6, EXOSC8, EXTL2, EXTL3, EZH1, FA2H, FAAH, FABP6, FAF1,
FAHD1, FAM114A2, FAM117A, FAM149B1, FAM161A, FAM199X, FAM20B, FAM216A, FAM222B, FAM227B, FAM228B, FAM53C, FAN1, FANCI, FANCM, FASN, FASTKD2, FASTKD5, FBRS, FBXL15, FBXL17, FBXL20, FBXL8, FBXO21, FBXO22,
FBXO27, FBXO28, FBXO31, FBXO34, FBXO36, FBXO4, FBXO46, FBXW4, FBXW5, FBXW9, FCHO1, FCMR, FDX2, FEM1A, FEM1B, FEM1C, FERRY3, FEZF1, FGF18, FGGY, FHIP2A, FHL2, FITM2, FKBP3, FKSG51,
FMC1, FNDC3A, FOXJ3, FOXK2, FOXM1, FRA10AC1, FRMD5, FRS3, FST, FTCD, FUCA2, FYN, FZD1, FZD2, FZD9, G6PC3, G6PD, GABARAP, GABPA, GABPB2, GALK2, GAMT, GARIN1B, GARRE1, GAS7,
GBA1, GCLC, GCLM, GDF5, GEMIN7, GFER, GFI1B, GFM1, GFM2, GFRA1, GFRA2, GGA3, GGN, GGNBP2, GGPS1, GIN1, GINS1, GINS3, GIPR, GLI1, GLIS2, GMFB, GMPPA, GNAI2, GNAL,
GNB2, GNE, GNG4, GNL1, GNL3L, GOLGA3, GOLM2, GOLPH3, GORASP2, GPAM, GPATCH2, GPATCH4, GPBP1, GPBP1L1, GPC6, GPN3, GPR161, GPR162, GPR21, GPR37, GPRC5B, GPRC5C, GRB2, GRHL3, GRIPAP1,
GRM2, GRM8, GRN, GRPEL2, GSK3A, GSPT1, GSTCD, GSTO1, GTF2B, GTF2F2, GTF2H4, GTF3C3, GTF3C5, GTF3C6, GTPBP3, GUCD1, GYS1, H2AC11, H2BC26, H2BC5, H4C1, HACD1, HACL1, HAGH, HAUS8,
HCN3, HDAC2, HDAC5, HDAC8, HEATR1, HELQ, HELZ, HEMK1, HERC5, HERPUD1, HEXD, HEXIM2, HIGD1C, HINT3, HIPK1, HIRA, HIRIP3, HIVEP3, HJV, HM13, HMGA2, HMGB1, HMGN4, HMGXB4, HMOX2,
HNRNPA1, HNRNPD, HNRNPH3, HNRNPL, HNRNPUL1, HOXC10, HPS4, HROB, HSCB, HSD17B14, HSP90AB1, HSPA6, HSPD1, HSPE1, HSPE1-MOB4, HSPG2, HSPH1, HTR7, HUS1, HYCC2, HYKK, IBA57, IDE, IDH3B, IDI1,
IFI30, IFI6, IFT38, IFT52, IFT80, IFTAP, IGDCC4, IGF1R, IGFL4, IGFLR1, IGHMBP2, IKZF3, IKZF4, IL34, IL6R, ILF2, IMPG1, INAVA, ING5, INKA2, INO80, INO80B, INO80B-WBP1, INO80C, INO80E,
INSR, INSYN2B, INTS10, INTS12, INTS14, INTS5, INTS7, IPO11, IPO4, IQCH, IQCK, IRAK4, IRF1, IRF2BP1, IRF9, IRGQ, ISG20L2, IST1, ISY1, ITGA11, ITGA5, ITGA7, ITGAL, ITGB3BP, ITPKB,
ITPR1, ITPRIP, IZUMO4, JADE2, JAK1, JMJD1C, JMJD4, JOSD1, JUP, KANSL1, KANSL3, KAT6A, KAT6B, KAT7, KAT8, KATNAL1, KATNAL2, KATNBL1, KBTBD4, KBTBD7, KCNAB2, KCNB1, KCND1, KCNH4, KCNIP2,
KCNJ4, KCNT1, KCTD10, KCTD14, KCTD18, KCTD5, KCTD9, KDM1A, KDM2B, KDM3A, KDM3B, KDM4A, KDM5A, KDM5C, KDSR, KEAP1, KHDC1, KHDC4, KHNYN, KIAA0319L, KIAA0586, KIAA0753, KIAA1143, KIAA1328, KIAA1671,
KIAA2013, KICS2, KIF15, KIF2A, KIF3B, KIFBP, KIFC1, KLHDC10, KLHDC3, KLHDC9, KLHL12, KLHL20, KLHL22, KLHL27, KLHL32, KLHL8, KLLN, KMT2A, KMT2C, KMT2D, KMT5B, KNL1, KPNB1, KPTN, KRAS,
KRR1, KRT32, KRT8, KRTAP4-6, KRTCAP2, KRTDAP, KXD1, KYAT1, LAMA4, LAMA5, LAMP1, LAMTOR2, LAMTOR5, LAS1L, LASP1, LAT, LBHD1, LCNL1, LCORL, LCP2, LDHA, LEF1, LETM2, LGALS3BP, LGALS8,
LGI4, LHFPL1, LHX9, LIFR, LIG4, LIMK2, LIN9, LIPG, LITAF, LLGL1, LMAN2, LMNA, LPP, LRATD2, LRCH2, LRFN3, LRIF1, LRP12, LRP3, LRP6, LRRC1, LRRC23, LRRC37A3, LRRC49, LRRC8A,
LRRC8B, LRRC8C, LRRK2, LSG1, LSM1, LSM11, LSM5, LSR, LTA4H, LTB4R2, LTBP3, LUC7L, LUC7L2, LURAP1, LUZP1, LYPD5, LYSMD1, LZIC, LZTR1, MAF1, MAIP1, MAN2A1, MAN2B2, MAN2C1, MAP1LC3B,
MAPK11, MAPK14, MAPK4, MAPK7, MAPKBP1, MARCHF6, MARK1, MARK4, MARS1, MAST1, MAST4, MATN1, MAX, MAZ, MB, MBTD1, MBTPS2, MCAT, MCEE, MCF2L, MCIDAS, MCM4, MCRIP2, MDC1, MDH1B,
MDM2, MEA1, MECR, MED16, MED18, MED23, MED24, MED29, MEF2A, MEF2B, MEGF8, MEIS2, MEPCE, METAP1, METAP2, METTL13, METTL15, METTL17, METTL25, METTL26, METTL2A, METTL4, METTL9, MEX3A, MEX3C,
MFAP3, MFAP3L, MFN2, MGAT1, MGAT4B, MGRN1, MGST2, MIA3, MIB1, MICAL1, MICAL3, MICALL1, MICB, MIGA1, MIR9-1HG, MITD1, MIXL1, MKKS, MKLN1, MKNK2, MKRN2, MKRN3, MLEC, MLH1, MLST8,
MMP15, MNAT1, MNT, MOB3A, MOCS3, MON1A, MORC2, MPHOSPH10, MPHOSPH9, MPI, MPLKIP, MPP2, MPV17L2, MRNIP, MRO, MRPL1, MRPL12, MRPL13, MRPL16, MRPL19, MRPL20, MRPL21, MRPL24, MRPL3, MRPL30,
MRPL36, MRPL39, MRPL40, MRPL44, MRPL46, MRPL47, MRPL48, MRPL54, MRPL58, MRPS11, MRPS12, MRPS14, MRPS15, MRPS17, MRPS18C, MRPS2, MRPS23, MRPS31, MRPS33, MRPS34, MRPS5, MRPS7, MRTFA, MT-ND6, MTAP,
MTBP, MTERF4, MTF1, MTF2, MTHFD1L, MTHFD2L, MTIF2, MTMR9, MTOR, MTR, MTREX, MTRF1, MTRFR, MXI1, MYCBP2, MYL12A, MYL6, MYNN, MYO10, MYO18A, MYO19, MYO1C, MYO1D, MYO9B, MYPN,
N4BP2L2, NAA35, NAB2, NACC1, NAE1, NAGPA, NAPEPLD, NASP, NBAS, NCAM1, NCDN, NCOA7, NDC1, NDC80, NDUFA11, NDUFA12, NDUFAF1, NDUFB1, NDUFB3, NDUFB5, NDUFB7, NDUFC2, NDUFC2-KCTD14, NDUFS2, NDUFS3,
NDUFS4, NDUFS7, NECAP2, NECTIN2, NEDD1, NEK5, NEK7, NELFB, NEMF, NEMP1, NEO1, NES, NEU1, NFAT5, NFATC4, NFIC, NFKB2, NFKBID, NFKBIL1, NFYC, NHLRC2, NHLRC3, NHS, NIN, NIP7,
NIPA2, NIPSNAP2, NKAIN1, NKAP, NKAPD1, NKIRAS1, NKIRAS2, NLGN1, NME1, NME2, NME6, NME7, NMNAT1, NMRAL1, NMT1, NOC3L, NOC4L, NOL12, NOL8, NOL9, NOP16, NOS3, NOSIP, NOXA1, NOXO1,
NPHP4, NPL, NPLOC4, NPM1, NPR3, NR1H2, NR1H3, NR2F1, NR5A2, NRDC, NREP, NSA2, NSD3, NSFL1C, NSL1, NSUN4, NTPCR, NTS, NUCKS1, NUDT17, NUDT19, NUDT3, NUDT5, NUF2, NUP107,
NUP205, NUP214, NUP37, NUP43, NUP54, NUS1, NVL, NXT2, OAT, OBI1, ODAD3, ODAD4, ODR4, OFD1, OGA, OGFOD2, OGFOD3, OGT, OLIG2, OMA1, OPA1, OPTN, OSBPL1A, OSBPL2, OSGEP,
OSGIN1, OTUB2, OTUD7A, OTUD7B, OTULIN, OXCT1, P3H4, P4HB, PAAT, PABPC4, PACC1, PACSIN2, PADI1, PAF1, PAFAH2, PAGE1, PAK4, PALB2, PALM3, PAM16, PAMR1, PARD6A, PARK7, PARN, PARP2,
PARP3, PARP6, PAXBP1, PBK, PCBD2, PCBP2, PCCA, PCDH1, PCDHGB1, PCF11, PCID2, PCLAF, PCLO, PCNX1, PCSK1, PCSK4, PCSK5, PCSK6, PCTP, PCYT1A, PDCD5, PDCD6, PDCD6IP, PDE11A, PDE12,
PDE4A, PDE4C, PDE6D, PDE7B, PDE8A, PDHA2, PDXK, PDZD2, PEMT, PEPD, PEX12, PEX13, PEX14, PEX3, PFAS, PFDN4, PFDN6, PFKM, PGS1, PHB2, PHC3, PHF10, PHF12, PHF20, PHF23,
PHKA2, PI4K2B, PIAS2, PIERCE1, PIGC, PIGL, PIGO, PIGU, PIH1D2, PIK3C3, PIK3CA, PIK3R1, PIK3R2, PIK3R3, PIMREG, PIN4, PIP5KL1, PITPNB, PKIA, PLCB4, PLCE1, PLCH1, PLD3, PLD4, PLEKHB2,
PLEKHG2, PLEKHM3, PLK2, PLLP, PLPP5, PLS1, PLXDC1, PLXNA3, PLXNB3, PMEL, PMVK, PNO1, PNP, PNPLA3, POC1B, POC1B-GALNT4, POFUT3, POGLUT2, POLD4, POLE4, POLI, POLR1C, POLR2A, POLR2C, POLR2I,
POLR2M, POLR3A, POLR3B, POLR3E, POLR3F, POM121L2, POMT1, POP4, POR, POU2F1, PPARD, PPEF1, PPIC, PPIF, PPIG, PPIP5K2, PPM1F, PPM1J, PPP1R14B, PPP1R37, PPP1R8, PPP1R9B, PPP2R3C, PPP4R1, PPP5D1P,
PPP6R1, PPP6R3, PPRC1, PRICKLE4, PRIM2, PRKAA1, PRKAB2, PRKAG2, PRKCE, PRKCI, PRKCSH, PRKDC, PRMT5, PRORP, PROSER1, PRPF18, PRPF31, PRPF39, PRR11, PRR14, PRR3, PRRC1, PRRG2, PRSS12, PRSS27,
PSD, PSD2, PSD3, PSMB3, PSMB6, PSMC2, PSMD1, PSMD11, PSMD3, PSMD8, PSMF1, PSMG1, PSMG3, PSTK, PTCD1, PTEN, PTGER4, PTMA, PTP4A2, PTPN2, PTPN21, PTPN4, PTPRA, PTPRG, PTRH2,
PUS10, PUS7L, R3HCC1, RAB11A, RAB11FIP2, RAB2B, RAB37, RAB39B, RAB3IP, RAB7B, RABGAP1, RABGAP1L, RABGGTA, RAD1, RAD21, RAD23B, RAD51, RAD51AP1, RAD54L, RAF1, RAI14, RALGDS, RANBP1, RANBP10, RANBP17,
RANBP2, RAP2A, RAPGEF3, RARB, RARS1, RASGEF1B, RASGRP3, RBBP5, RBBP7, RBKS, RBL1, RBM17, RBM28, RBM41, RBM42, RBSN, RCC1, RCCD1, RCOR1, RCOR3, REEP3, REPS1, RERE, RESF1, RETREG2,
REXO1, REXO4, RFX1, RFX5, RFXANK, RGL2, RGMB, RGS20, RGS5, RGS9, RGSL1, RHBDD1, RHOF, RHOQ, RHOT1, RHPN2, RINT1, RIOK2, RMND1, RMND5B, RNASE11, RNASE4, RNASEH2A, RNASEK, RNASEK-C17orf49,
RNF130, RNF145, RNF152, RNF157, RNF185, RNF187, RNF19A, RNF212B, RNF220, RNF32, RNF43, RNF6, RNFT2, ROCK2, ROR1, RPA2, RPF1, RPH3AL, RPL10, RPL13, RPL15, RPL19, RPL22, RPL24, RPL26,
RPL27, RPL29, RPL3, RPL35, RPL35A, RPL36, RPL36A, RPL36A-HNRNPH2, RPL37, RPL37A, RPL38, RPL4, RPL5, RPL6, RPL7L1, RPN2, RPS14, RPS15, RPS15A, RPS18, RPS19, RPS19BP1, RPS2, RPS20, RPS23,
RPS24, RPS26, RPS27, RPS3A, RPS4X, RPS6, RPS6KA1, RPS7, RPS8, RPTOR, RRP1, RRP15, RRP9, RSRC1, RSRP1, RTBDN, RTEL1, RTRAF, RTTN, RUNX1, RUVBL1, RWDD1, RYR1, S100A2, S100PBP,
SAAL1, SACK1D, SACM1L, SAE1, SAMD11, SAMD13, SAMD14, SAMTOR, SAR1A, SAR1B, SARAF, SARS2, SBF2, SBK1, SCAMP1, SCAP, SCFD2, SCN2A, SCN8A, SCNM1, SCP2, SCYL1, SDHAF3, SEC11A, SEC13,
SEC16B, SEC22A, SEC22B, SEC23B, SEC24A, SEC31A, SEC62, SECISBP2L, SELENOH, SELENOT, SEMA4B, SENP1, SERP1, SERPINE1, SESN2, SESN3, SET, SETD1A, SEZ6L2, SF3A3, SF3B4, SF3B6, SFSWAP, SFXN4, SGMS2,
SGO2, SGSM1, SH3BP1, SHARPIN, SHF, SHMT2, SHTN1, SIAH1, SIKE1, SIN3B, SIRT4, SIRT6, SKA2, SKIC3, SKIDA1, SLC11A2, SLC14A2, SLC16A5, SLC1A5, SLC24A1, SLC25A23, SLC25A28, SLC25A44, SLC25A53, SLC26A6,
SLC27A4, SLC2A1, SLC2A4, SLC30A10, SLC30A7, SLC33A2, SLC35A3, SLC35B1, SLC35D1, SLC35E2B, SLC35F3, SLC39A11, SLC39A3, SLC39A8, SLC3A2, SLC44A1, SLC4A1AP, SLCO3A1, SLX4IP, SLX9, SMAP2, SMARCA2, SMARCC2, SMARCD2, SMARCE1,
SMC4, SMG1, SMG5, SMG7, SMG8, SMIM12, SMIM26, SMIM7, SMPD3, SNAP23, SNAP47, SNAPC2, SNCB, SNIP1, SNRNP27, SNRNP70, SNRPA1, SNRPB, SNRPB2, SNRPD3, SNRPE, SNRPF, SNX1, SNX12, SNX14,
SNX9, SOCS2, SOCS7, SOHLH2, SORBS1, SORBS3, SOX12, SPAG1, SPAG7, SPAG8, SPATA17, SPATA24, SPDL1, SPECC1, SPEF2, SPEN, SPHK1, SPRED3, SPSB2, SPTBN4, SRCIN1, SREK1IP1, SRFBP1, SRP19, SRRD,
SRRM1, SRRM2, SRRM3, SRRM5, SRSF10, SRXN1, SSBP1, SSBP2, SSNA1, SSR1, SSR3, ST20, ST7, STAM2, STAT1, STAT3, STAT6, STAU1, STING1, STK11, STK24, STK40, STMN3, STMP1, STOML1,
STOML2, STPG1, STUM, STX12, STX16, STX16-NPEPL1, STX18, STX6, STXBP4, SUB1, SUGCT, SUMF1, SUMO2, SUPT4H1, SUPT7L, SUPV3L1, SUZ12, SVIL, SWSAP1, SYDE2, SYF2, SYMPK, SYNCRIP, SYNJ1, SYNPO2,
SYP, SYT4, SYT7, SYTL1, TACC2, TACC3, TACO1, TADA3, TAF13, TAF5, TAFA2, TAMM41, TAOK1, TAOK2, TAP2, TARDBP, TARS2, TAS1R1, TATDN3, TBC1D13, TBC1D15, TBC1D19, TBC1D28, TBC1D8B, TBCB,
TBL3, TBX1, TBX18, TBX6, TCEANC2, TCF12, TCF3, TCP11L2, TCTN3, TDP2, TDRD3, TEC, TEDC1, TEFM, TENT4A, TEX2, TEX38, TFAM, TFAP2C, TFAP4, TFDP2, TFEB, TFPT, TFRC, TGS1,
THAP10, THAP8, THAP9, THOC2, TIA1, TIGD5, TIGD7, TIMM22, TIMM29, TIMM50, TIMM9, TJP3, TLE2, TLE6, TLN2, TM9SF2, TM9SF4, TMA16, TMBIM4, TMCO1, TMED1, TMED2, TMEM101, TMEM130, TMEM167B,
TMEM170A, TMEM179B, TMEM209, TMEM222, TMEM242, TMEM248, TMEM250, TMEM259, TMEM272, TMEM38A, TMEM41A, TMEM50B, TMEM59, TMEM68, TMEM69, TMEM79, TMEM82, TMEM9, TMTC1, TMTC4, TNFAIP8, TNFRSF10C, TNIK, TNPO1, TNPO2,
TNPO3, TNR, TNRC6B, TOB2, TOMM34, TOMM40, TOMM40L, TOMM6, TOP2A, TOP3B, TOR1AIP1, TOR1AIP2, TOX4, TPBG, TPGS2, TPH2, TPR, TRABD2A, TRABD2B, TRADD, TRAPPC2, TRAPPC2B, TRAPPC9, TRDMT1, TRERF1,
TRIB3, TRIM2, TRIM39, TRIM41, TRIM46, TRIM65, TRIM67, TRIP11, TRIP12, TRIP4, TRIP6, TRMT1, TRMT2A, TRMT44, TRMU, TRNAU1AP, TRPC4AP, TRUB2, TSC22D3, TSC22D4, TSEN15, TSFM, TSLIG3B, TSLIG3C, TSNAX,
TSNAX-DISC1, TSNAXIP1, TSPAN10, TSPAN15, TSPAN31, TSPAN4, TSPYL2, TSR2, TSSC4, TTC17, TTC23L, TTC33, TTC39A, TTC4, TTC5, TTI2, TTLL1, TTLL7, TTLL9, TUBA1C, TUBGCP3, TUFT1, TULP2, TUT1, TUT7,
TVP23B, TXNDC12, TXNDC17, TXNL1, TXNRD2, TYSND1, TYW3, TYW5, U2SURP, UBB, UBC, UBE2D3, UBE2F, UBE2F-SCLY, UBE2I, UBE2L3, UBE2Q2, UBE2V1, UBE2V2, UBE3B, UBE3C, UBE3D, UBFD1, UBOX5, UBQLN4,
UBR4, UCHL1, UFC1, UFD1, UFSP2, UIMC1, ULK2, ULK3, UNC5B, UQCC1, UQCC3, UQCC6, UQCRB, UQCRC2, UROS, USE1, USP15, USP3, USP30, USP44, USP49, USPL1, UTP18, UTP20, UTP25,
UTP3, UTP6, UXT, VAMP4, VANGL1, VARS1, VARS2, VDAC3, VGLL4, VIM, VMP1, VPS13B, VPS13D, VPS25, VPS28, VPS29, VPS33A, VPS33B, VPS36, VPS45, VPS4A, VPS50, VPS51, VPS52, VPS72,
VPS9D1, VRK3, VRTN, VTA1, VTI1A, VWA7, WARS1, WARS2, WBP1L, WBP4, WDR11, WDR13, WDR24, WDR25, WDR26, WDR31, WDR36, WDR37, WDR45, WDR46, WDR55, WDR59, WDR62, WDR7, WDR73,
WDR77, WDR83, WDR83OS, WHR1, WIZ, WLS, WNT2B, WRAP53, WRNIP1, WTIP, WWOX, XCR1, XKR6, XPNPEP1, XPO5, XPO6, XPOT, XTBD1, YAP1, YARS1, YIPF2, YIPF3, YIPF6, YJU2, YJU2B,
YPEL3, YTHDC2, YTHDF2, YWHAE, YWHAQ, ZBBX, ZBED3, ZBTB14, ZBTB26, ZBTB35, ZBTB4, ZBTB40, ZBTB41, ZBTB45, ZC3H6, ZC3HC1, ZCCHC2, ZCCHC4, ZCWPW1, ZDHHC12, ZDHHC5, ZDHHC6, ZDHHC8, ZER1, ZFP1,
ZFP30, ZFP41, ZFP64, ZFP90, ZFYVE27, ZKSCAN4, ZMAT2, ZMPSTE24, ZMYM4, ZNF106, ZNF114, ZNF133, ZNF155, ZNF165, ZNF180, ZNF200, ZNF205, ZNF212, ZNF213, ZNF221, ZNF223, ZNF224, ZNF225, ZNF226, ZNF227,
ZNF230, ZNF260, ZNF263, ZNF276, ZNF280B, ZNF280D, ZNF282, ZNF283, ZNF284, ZNF285, ZNF286A, ZNF292, ZNF3, ZNF30, ZNF329, ZNF335, ZNF337, ZNF34, ZNF354A, ZNF358, ZNF383, ZNF385A, ZNF391, ZNF398, ZNF408,
ZNF420, ZNF425, ZNF426, ZNF428, ZNF461, ZNF473, ZNF490, ZNF503, ZNF518A, ZNF529, ZNF540, ZNF549, ZNF561, ZNF564, ZNF565, ZNF566, ZNF567, ZNF568, ZNF569, ZNF570, ZNF571, ZNF572, ZNF573, ZNF576, ZNF579,
ZNF580, ZNF581, ZNF582, ZNF585B, ZNF599, ZNF605, ZNF607, ZNF608, ZNF609, ZNF613, ZNF616, ZNF620, ZNF629, ZNF641, ZNF668, ZNF670, ZNF670-ZNF695, ZNF678, ZNF683, ZNF687, ZNF689, ZNF709, ZNF747, ZNF749, ZNF75A,
ZNF768, ZNF770, ZNF771, ZNF775, ZNF786, ZNF790, ZNF791, ZNF793, ZNF799, ZNF8, ZNF821, ZNF829, ZNF843, ZNF850, ZNF862, ZNF875, ZNF879, ZNF91, ZNHIT3, ZRSR2, ZSCAN16, ZSCAN25, ZSCAN31, ZWILCH

Transcription factor: ZNF280A (zinc finger protein 280A)
